Organism: Homo sapiens
Source: Harmonizome dataset PFOCR Pathway Figure Associations 2024
Set type: pathway
Association: protein-pathway associations extracted from figures in published literature
Measurement: association by literature curation

Genes (7):
- BAX (BCL2 associated X, apoptosis regulator)
- BCL2 (BCL2 apoptosis regulator)
- CASP3 (caspase 3)
- CASP8 (caspase 8)
- FADD (Fas associated via death domain)
- TNF (tumor necrosis factor)
- XIAP (X-linked inhibitor of apoptosis)

Gene set: PMC2832675__F1
Mathematical Modelling of Cell-Fate Decision in Response to Death Receptor Engagement (Pathway Figure Optical Character Recognition, )
Study: PMC2832675
Link: https://pfocr.wikipathways.org/figures/PMC2832675__F1.html
